Organism: Canis lupus familiaris
Source: miRDB v6.0
Method: targets predicted by MirTarget, scored from 50 to 100; a score above 80 is most likely real

Predicted targets, score 80 to 90 (56):
ADD3 AMMECR1 ARFIP1 BCL7B C21H11orf58 CCDC6 COL5A2 CYSLTR2 CYYR1 DBP DCAF13 DCLRE1B DTL DYNLT3 ELOC EXOC5 FSD1L GMFB GRPEL2 GYS1 HIKESHI INTS2 LRRC8B MANEA NMUR2
NR2C2 OSER1 PACRGL PALM2AKAP2 PANK3 PDCD6IP PDS5B PNRC2 PURA RBL1 RBM12 RFK RLIM RNF169 ROCK1 SELENOF SGO2 SLC23A2 SMC3 SMOC2 SPON1 SPRED1 SPRY3 SPTLC1 SUOX
TATDN1 THUMPD1 TMEM39A TMEM65 UBE2D3 ZNRF3

Predicted targets, score 90 to 100 (26):
- MBD6 (methyl-CpG binding domain protein 6)
- GPATCH4 (G-patch domain containing 4)
- APPBP2 (amyloid beta precursor protein binding protein 2)
- CNOT6 (CCR4-NOT transcription complex subunit 6)
- KATNBL1 (katanin regulatory subunit B1 like 1)
- TRUB2 (TruB pseudouridine synthase family member 2)
- RBM18 (RNA binding motif protein 18)
- TRPC1 (transient receptor potential cation channel subfamily C member 1)
- MIB1 (MIB E3 ubiquitin protein ligase 1)
- PTPN4 (protein tyrosine phosphatase non-receptor type 4)
- EPHA7 (EPH receptor A7)
- DYNAP (dynactin associated protein)
- COPS2 (COP9 signalosome subunit 2)
- SENP5 (SUMO specific peptidase 5)
- MBNL1 (muscleblind like splicing regulator 1)
- ARPP19 (cAMP regulated phosphoprotein 19)
- FGF14 (fibroblast growth factor 14)
- SERINC5 (serine incorporator 5)
- MBNL3 (muscleblind like splicing regulator 3)
- NBEAL1 (neurobeachin like 1)
- SYT10 (synaptotagmin 10)
- IRF2 (interferon regulatory factor 2)
- NARS1 (asparaginyl-tRNA synthetase 1)
- NHLRC2 (NHL repeat containing 2)
- MRTFB (myocardin related transcription factor B)
- C28H10orf88B (chromosome 28 C10orf88B homolog)

Transcript models since retired from RefSeq, score 80 or more (154):
XM_014115081 XM_005627651 XM_014110161 XM_014117435 XM_005634670 XM_005634333 XM_005631015 XM_005621312 XM_014111901 XM_014112668 XM_014112667 XM_014111123 XM_005615269 XM_014111900 XM_539698 XM_544246 XM_014106499 XM_005621999 XM_005635084 XM_005627649 XM_005627647 XM_846983 XM_005627648 XM_005637937 XM_847252
XM_005627915 XM_014109056 XM_014117489 XM_005634581 XM_542656 XM_005640991 XM_005621310 XM_005637939 XM_005634332 XM_005639045 XM_014106504 XM_005621145 XM_005621311 XM_005637938 XM_014118624 XM_005619549 XM_535270 XM_014111652 XM_545211 XM_014114867 XM_014119494 XM_844554 XM_005634586 XM_014114609 XM_005634671
XM_014106720 XM_005632028 XM_005628960 XM_005629350 XM_544664 XM_005628957 XM_850778 XM_014109885 XM_005637940 XM_005639046 XM_005621996 XM_014117490 XM_005627911 XM_014108042 XM_005638669 XM_005617273 XM_014106546 XM_014106503 XM_005627910 XM_005626285 XM_005628959 XM_005634672 XM_005627650 XM_005632029 XM_545569
XM_005637936 XM_005634582 XM_005627912 XM_005627655 XM_014106244 XM_545156 XM_014122760 XM_014109416 XM_014110190 XM_014114422 XM_014108626 XM_005634583 XM_014109043 XM_005627920 XM_014117488 XM_005621491 XM_005634585 XM_014110189 XM_014109528 XM_014119796 XM_848862 XM_005634579 XM_005617274 XM_014119496 XM_014111124
XM_005627914 XM_014111651 XM_014121602 XM_005629998 XM_014114611 XM_533279 XM_005624330 XM_005625404 XM_005621998 XM_861130 XM_014114868 XM_005631906 XM_014120777 XM_005639044 XM_005624329 XM_537223 XM_014106831 XM_005634334 XM_850141 XM_541002 XM_005639605 XM_005639043 XM_005642050 XM_005636401 XM_014112248
XM_014117998 XM_005624328 XM_547389 XM_005628956 XM_005629353 XM_005623718 XM_014106830 XM_014106470 XM_005620893 XM_014114610 XM_014117898 XM_014111623 XM_014108961 XM_014118620 XM_014118621 XM_005635023 XM_014111327 XM_014119495 XM_005634584 XM_539791 XM_854614 XM_005634577 XM_014121426 XM_005637935 XM_014118623
XM_014116020 XM_005629352 XM_005615270 XM_014111326

microRNA: cfa-miR-302a
